# positive regulation of SCF-dependent proteasomal ubiquitin-dependent catabolic process

Organism: Bos taurus
Source: Gene Ontology annotations
Aspect: biological process
Evidence codes: IEA electronic annotation

Any process that starts or increases the rate, frequency or extent of SCF-dependent proteasomal ubiquitin-dependent protein catabolic process, the chemical reactions and pathways resulting in the breakdown of a protein or peptide by hydrolysis of its peptide bonds, initiated by the covalent attachment of ubiquitin, with ubiquitin-protein ligation catalyzed by an SCF (Skp1/Cul1/F-box protein) complex, and mediated by the proteasome.

Genes annotated directly (3):
- MTOR (mechanistic target of rapamycin kinase): involved in, IEA
- CCDC6 (coiled-coil domain containing 6): involved in, IEA
- SET (SET nuclear proto-oncogene): involved in, IEA

Identifier: GO:0062027
Parent terms: is a positive regulation of proteasomal ubiquitin-dependent protein catabolic process; is a regulation of SCF-dependent proteasomal ubiquitin-dependent protein catabolic process
Regulates: positively regulates SCF-dependent proteasomal ubiquitin-dependent protein catabolic process
